Cell type: Exhausted CD8+ T progenitor cell, Spleen, Melanoma
Species: Mus musculus
Database: CellMarker 2.0
Papers: Helpless Priming Sends CD8+ T Cells on the Road to Exhaustion. Frontiers in immunology 2020 (PMID 33123174)
Tissue: Spleen
Condition: Melanoma

Marker genes (1):
- Slamf6 (SLAM family member 6): experiment (PMID 33123174)
